# GCH1

Organism: Homo sapiens
Source: Harmonizome dataset Pathway Commons Protein-Protein Interactions
Set type: interacting protein
Association: protein-protein associations from low-throughput or high-throughput protein-protein interaction data
Measurement: association by data aggregation

GTP cyclohydrolase 1. This gene encodes a member of the GTP cyclohydrolase family. The encoded protein is the first and rate-limiting enzyme in tetrahydrobiopterin (BH4) biosynthesis, catalyzing the conversion of GTP into 7,8-dihydroneopterin triphosphate. BH4 is an essential cofactor required by aromatic amino acid hydroxylases as well as nitric oxide synthases. Mutations in this gene are associated with malignant hyperphenylalaninemia and dopa-responsive dystonia. Several alternatively spliced transcript variants encoding different isoforms have been described; however, not all variants give rise to a functional enzyme. [provided by RefSeq, Jul 2008] (NCBI Entrez Gene Database, 2643)

Genes (39):
CAMKK1, AHSA1, RAB26, YWHAZ, OSBPL10, MAPK10, SP3, MAP2K5, RGS19, CSNK2B, RLF, DTNBP1, RPH3A, PRKAR2B, CDC37, PRKAR2A, H2BC13, HAUS1, MAP2K4, PPM1B, OSBPL9, OSBPL11, ATP1B1, PACSIN3, VAPA,
CSNK2A1, MAPK12, CNRIP1, CALML6, GIT2, BLOC1S2, VAPB, SH3GL2, CSNK1G1, GCHFR, CALML5, WRAP73, KBTBD6, HSPA8

Link: http://www.ncbi.nlm.nih.gov/gene/2643
